CAKI2
Homo sapiens, Harmonizome dataset CCLE Cell Line Gene Mutation Profiles

Set type: cell line
Association: gene-cell line associations by mutation of gene in cell line
Measurement: gene mutation by hybrid capture sequencing

Genes (80):
- AAK1 (AP2 associated kinase 1)
- ABCC3 (ATP binding cassette subfamily C member 3)
- ABL2 (ABL proto-oncogene 2, non-receptor tyrosine kinase)
- ACSL6 (acyl-CoA synthetase long chain family member 6)
- ADAM17 (ADAM metallopeptidase domain 17)
- ADAM28 (ADAM metallopeptidase domain 28)
- ADARB2 (adenosine deaminase RNA specific B2 (inactive))
- ADGRG4 (adhesion G protein-coupled receptor G4)
- AKAP12 (A-kinase anchoring protein 12)
- AKAP6 (A-kinase anchoring protein 6)
- ALPK1 (alpha kinase 1)
- AURKC (aurora kinase C)
- BCR (BCR activator of RhoGEF and GTPase)
- CACNB2 (calcium voltage-gated channel auxiliary subunit beta 2)
- CARD14 (caspase recruitment domain family member 14)
- CEP43 (centrosomal protein 43)
- CLTCL1 (clathrin heavy chain like 1)
- COQ8A (coenzyme Q8A)
- CREB3L2 (cAMP responsive element binding protein 3 like 2)
- CSNK1D (casein kinase 1 delta)
- CTBP2 (C-terminal binding protein 2)
- CYP24A1 (cytochrome P450 family 24 subfamily A member 1)
- DDR1 (discoidin domain receptor tyrosine kinase 1)
- DOCK3 (dedicator of cytokinesis 3)
- DYRK1A (dual specificity tyrosine phosphorylation regulated kinase 1A)
- EGF (epidermal growth factor)
- EHBP1 (EH domain binding protein 1)
- EIF2B5 (eukaryotic translation initiation factor 2B subunit epsilon)
- EIF4E (eukaryotic translation initiation factor 4E)
- EIF4G1 (eukaryotic translation initiation factor 4 gamma 1)
- EP300 (EP300 lysine acetyltransferase)
- EPHB6 (EPH receptor B6)
- ETV1 (ETS variant transcription factor 1)
- FGFR3 (fibroblast growth factor receptor 3)
- FLI1 (Fli-1 proto-oncogene, ETS transcription factor)
- FLT4 (fms related receptor tyrosine kinase 4)
- FMN2 (formin 2)
- GRIA3 (glutamate ionotropic receptor AMPA type subunit 3)
- GUCY2C (guanylate cyclase 2C)
- HNF1A (HNF1 homeobox A)
- ILK (integrin linked kinase)
- ITPR2 (inositol 1,4,5-trisphosphate receptor type 2)
- KLK7 (kallikrein related peptidase 7)
- MAML3 (mastermind like transcriptional coactivator 3)
- MAP3K1 (mitogen-activated protein kinase kinase kinase 1)
- MAP3K14 (mitogen-activated protein kinase kinase kinase 14)
- MAPK14 (mitogen-activated protein kinase 14)
- MAPK8IP2 (mitogen-activated protein kinase 8 interacting protein 2)
- MN1 (MN1 proto-oncogene, transcriptional regulator)
- MSH6 (mutS homolog 6)
- NAV3 (neuron navigator 3)
- NCAM1 (neural cell adhesion molecule 1)
- NCOA3 (nuclear receptor coactivator 3)
- NEK3 (NIMA related kinase 3)
- NIPBL (NIPBL cohesin loading factor)
- NLRP3 (NLR family pyrin domain containing 3)
- NR1H2 (nuclear receptor subfamily 1 group H member 2)
- NUP214 (nucleoporin 214)
- PAX3 (paired box 3)
- PAX5 (paired box 5)
- PDGFRA (platelet derived growth factor receptor alpha)
- PMS2 (PMS1 homolog 2, mismatch repair system component)
- PRKDC (protein kinase, DNA-activated, catalytic subunit)
- RECQL4 (RecQ like helicase 4)
- RICTOR (RPTOR independent companion of MTOR complex 2)
- RPS6KA5 (ribosomal protein S6 kinase A5)
- RPS6KL1 (ribosomal protein S6 kinase like 1)
- SMAD3 (SMAD family member 3)
- SPEN (spen family transcriptional repressor)
- STK31 (serine/threonine kinase 31)
- TBX22 (T-box transcription factor 22)
- TGFBR2 (transforming growth factor beta receptor 2)
- TRPS1 (transcriptional repressor GATA binding 1)
- TTBK1 (tau tubulin kinase 1)
- TTN (titin)
- VEGFA (vascular endothelial growth factor A)
- VEGFC (vascular endothelial growth factor C)
- VHL (von Hippel-Lindau tumor suppressor)
- WNK4 (WNK lysine deficient protein kinase 4)
- ZNF608 (zinc finger protein 608)
